FMN reductase (NADPH) activity
Pseudomonas aeruginosa PAO1, Gene Ontology annotations

Catalysis of the reaction: FMNH2 + NADP+ = FMN + NADPH + 2 H+.

Identifier: GO:0052873
Synonyms: NADPH dehydrogenase (FMN) activity
Parent terms: is a FMN reductase [NAD(P)H] activity
Aspect: molecular function
Evidence codes: IDA direct assay; IEA electronic annotation

Genes annotated directly (3):
- msuE (FMN reductase MsuE): enables, IEA
- PA1204 (NAD(P)H-dependent FMN reductase): enables, IDA PMID:16552139
- PA2280 (hypothetical protein): enables, IEA
